Organism: Homo sapiens
Source: Enrichr library Rummagene kinases
Set type: gene sets mined from supplementary tables of open-access papers
Resource: https://rummagene.com/

Genes (49):
- CNOT3 (CCR4-NOT transcription complex subunit 3)
- COX6B2 (cytochrome c oxidase subunit 6B2)
- EPS8L1 (EPS8 signaling adaptor L1)
- HSPBP1 (HSPA (Hsp70) binding protein 1)
- IL11 (interleukin 11)
- KIR2DL1 (killer cell immunoglobulin like receptor, two Ig domains and long cytoplasmic tail 1)
- KIR2DL2 (killer cell immunoglobulin like receptor, two Ig domains and long cytoplasmic tail 2)
- KIR2DL3 (killer cell immunoglobulin like receptor, two Ig domains and long cytoplasmic tail 3)
- KIR2DL4 (killer cell immunoglobulin like receptor, two Ig domains and long cytoplasmic tail 4)
- KIR2DL5A (killer cell immunoglobulin like receptor, two Ig domains and long cytoplasmic tail 5A)
- KIR2DL5B (killer cell immunoglobulin like receptor, two Ig domains and long cytoplasmic tail 5B)
- KIR2DP1 (killer cell immunoglobulin like receptor, two Ig domains pseudogene 1)
- KIR2DS1 (killer cell immunoglobulin like receptor, two Ig domains and short cytoplasmic tail 1)
- KIR2DS2 (killer cell immunoglobulin like receptor, two Ig domains and short cytoplasmic tail 2)
- KIR2DS3 (killer cell immunoglobulin like receptor, two Ig domains and short cytoplasmic tail 3)
- KIR2DS4 (killer cell immunoglobulin like receptor, two Ig domains and short cytoplasmic tail 4 (gene/pseudogene))
- KIR2DS5 (killer cell immunoglobulin like receptor, two Ig domains and short cytoplasmic tail 5)
- KIR3DL1 (killer cell immunoglobulin like receptor, three Ig domains and long cytoplasmic tail 1)
- KIR3DL2 (killer cell immunoglobulin like receptor, three Ig domains and long cytoplasmic tail 2)
- KIR3DL3 (killer cell immunoglobulin like receptor, three Ig domains and long cytoplasmic tail 3)
- KIR3DP1 (killer cell immunoglobulin like receptor, three Ig domains pseudogene 1)
- KIR3DS1 (killer cell immunoglobulin like receptor, three Ig domains and short cytoplasmic tail 1)
- KMT5C (lysine methyltransferase 5C)
- LAIR1 (leukocyte associated immunoglobulin like receptor 1)
- LAIR2 (leukocyte associated immunoglobulin like receptor 2)
- LENG1 (leukocyte receptor cluster member 1)
- LENG8 (leukocyte receptor cluster member 8)
- LENG9 (leukocyte receptor cluster member 9)
- LILRA1 (leukocyte immunoglobulin like receptor A1)
- LILRA2 (leukocyte immunoglobulin like receptor A2)
- LILRA3 (leukocyte immunoglobulin like receptor A3)
- LILRA4 (leukocyte immunoglobulin like receptor A4)
- LILRA5 (leukocyte immunoglobulin like receptor A5)
- LILRA6 (leukocyte immunoglobulin like receptor A6)
- LILRB1 (leukocyte immunoglobulin like receptor B1)
- LILRB2 (leukocyte immunoglobulin like receptor B2)
- LILRB5 (leukocyte immunoglobulin like receptor B5)
- MBOAT7 (membrane bound acylglycerophosphatidylinositol O-acyltransferase MBOAT7)
- NLRP2 (NLR family pyrin domain containing 2)
- NLRP7 (NLR family pyrin domain containing 7)
- OSCAR (osteoclast associated Ig-like receptor)
- PPP1R12C (protein phosphatase 1 regulatory subunit 12C)
- PRKCG (protein kinase C gamma)
- PRPF31 (pre-mRNA processing factor 31)
- RPL28 (ribosomal protein L28)
- SYT5 (synaptotagmin 5)
- TNNI3 (troponin I3, cardiac type)
- TSEN34 (tRNA splicing endonuclease subunit 34)
- UBE2S (ubiquitin conjugating enzyme E2 S)

Gene set: PMC2742312-1479-7364-3-3-221-S3.PDF-386-PRKCG PRKCG
Study: PMC2742312
